GO term: adenylate cyclase activity
Species: Danio rerio
Database: Gene Ontology annotations
Description: Catalysis of the reaction: ATP = 3',5'-cyclic AMP + diphosphate.
Identifier: GO:0004016
Synonyms: adenylyl cyclase activity
Parent terms: is a cyclase activity; is a phosphorus-oxygen lyase activity
Aspect: molecular function
Evidence codes: IBA biological aspect of ancestor; IEA electronic annotation

Genes annotated directly: enables, IEA; IBA (8):
- si:ch211-132f19.7 (si:ch211-132f19.7)
- si:dkey-206f10.1 (si:dkey-206f10.1)
- adcy6a (adenylate cyclase 6a)
- adcy2b (adenylate cyclase 2b (brain))
- adcy7 (adenylate cyclase 7)
- adcy9a (adenylate cyclase 9a)
- adcy2a (adenylate cyclase 2a)
- adcy6b (adenylate cyclase 6b)

Genes annotated directly: enables, IEA (6):
- adcy3b (adenylate cyclase 3b)
- adcy9b (adenylate cyclase 9b)
- adcy5 (adenylate cyclase 5)
- adcy1b (adenylate cyclase 1b)
- si:cabz01112025.1 (si:cabz01112025.1)
- adcy3a (adenylate cyclase 3a)
